regulation of apoptotic cell clearance
Mus musculus, Gene Ontology annotations

Any process that modulates the frequency, rate or extent of apoptotic cell clearance.

Identifier: GO:2000425
Synonyms: regulation of apoptotic cell removal; regulation of efferocytosis; regulation of programmed cell clearance
Parent terms: is a regulation of phagocytosis
Regulates: regulates apoptotic cell clearance
Child terms with annotated genes: negative regulation of apoptotic cell clearance (2); positive regulation of apoptotic cell clearance (6)
Aspect: biological process
Evidence codes: IEA electronic annotation; IMP mutant phenotype; ISO sequence orthology

Genes annotated directly (1):
- Tgm2 (transglutaminase 2, C polypeptide): involved in, IMP PMID:12810961; IMP PMID:15905580; IEA; ISO

Further genes annotated to more specific terms (7):
- Ccl2 (C-C motif chemokine ligand 2)
- C2 (complement C2)
- Hmgb1 (high mobility group box 1)
- Cd300lf (CD300 molecule like family member F)
- Trem2 (triggering receptor expressed on myeloid cells 2)
- C3 (complement component 3)
- Abca7 (ATP-binding cassette, sub-family A member 7)
